Gene list: regulation of protein localization to synapse (GO:1902473)
Species: Caenorhabditis elegans
Database: WormEnrichr library GO Biological Process GeneRIF
Set type: genes linked to the term through PubMed papers that mention both

Genes (11):
- cmk-1 (Calcium/calmodulin-dependent protein kinase type 1)
- dat-1 (Sodium-dependent dopamine transporter)
- glr-1 (Glutamate receptor 1)
- hsp-1 (Heat shock protein hsp-1)
- lrk-1 (Leucine-rich repeat serine/threonine-protein kinase 1)
- pde-4 (Phosphodiesterase;putative 3',5'-cyclic-AMP phosphodiesterase pde-4)
- sphk-1 (Sphingosine kinase 1)
- uev-1 (Ubiquitin-conjugating enzyme E2 )
- unc-16 (JNK-interacting protein)
- unc-23 (BAG domain-containing protein)
- unc-41 (Putative stoned B-like protein)
